Organism: Gallus gallus
Source: miEAA, miRBase Family precursor

microRNAs (1):
- gga-mir-203a

microRNA set: mir-203
